negative regulation of metalloendopeptidase activity
Homo sapiens, miEAA, miRPathDB GO Biological process mature

microRNAs (5):
hsa-miR-221-3p, hsa-miR-21-5p, hsa-miR-17-3p, hsa-miR-222-3p, hsa-miR-124-3p
